DYRK1A-related intellectual disability syndrome
Homo sapiens, GenCC gene-disease validity submissions

Identifier: MONDO:0013578

Genes (1):
- DYRK1A (dual specificity tyrosine phosphorylation regulated kinase 1A): strong (autosomal dominant, Labcorp Genetics (formerly Invitae)) PMID:12192061 PMID:15301607; definitive (autosomal dominant, G2P) PMID:21294719 PMID:23099646; strong (autosomal dominant, PanelApp Australia) PMID:25707398 PMID:31263215
